Organism: Homo sapiens
Source: Enrichr library BioPlex 2017
Set type: proteins that physically interact with the named protein or belong to its complex
Resource: http://bioplex.hms.harvard.edu/

Genes (12):
BIRC2, BIRC6, CCT3, CCT7, GOLIM4, MCMBP, MOV10, PFDN2, TUBA3C, XIAP, YY1AP1, ZZEF1

Gene set: DCAF12
